MXD3 (MAX dimerization protein 3)
Homo sapiens, TransmiR v3, ChIP-seq

Level 1: binding at a predicted promoter (46):
hsa-mir-7161, hsa-mir-6835, hsa-mir-4716, hsa-let-7f-1, hsa-mir-422a, hsa-mir-3913-1, hsa-mir-7-3, hsa-mir-5696, hsa-mir-5189, hsa-mir-548f-3, hsa-mir-10397, hsa-let-7d, hsa-mir-6724-3, hsa-mir-6789, hsa-mir-4793, hsa-mir-5004, hsa-mir-1179, hsa-mir-4520-2, hsa-mir-12136, hsa-mir-3648-2, hsa-mir-4440, hsa-let-7a-1, hsa-mir-153-1, hsa-mir-1227, hsa-mir-626,
hsa-mir-5704, hsa-mir-6834, hsa-mir-340, hsa-mir-8055, hsa-mir-6728, hsa-mir-3163, hsa-mir-1302-10, hsa-mir-2467, hsa-mir-26a-1, hsa-mir-3912, hsa-mir-1302-3, hsa-mir-1538, hsa-mir-558, hsa-mir-6752, hsa-mir-4441, hsa-mir-7-2, hsa-mir-3913-2, hsa-mir-486-1, hsa-mir-6859-2, hsa-mir-10396a, hsa-mir-4659a

Level 2: binding at a promoter supported by high-throughput data (62):
- hsa-mir-101-2
- hsa-mir-1253
- hsa-mir-1292
- hsa-mir-2909
- hsa-mir-3064
- hsa-mir-30b
- hsa-mir-30d
- hsa-mir-3115
- hsa-mir-3146
- hsa-mir-3150a
- hsa-mir-320a
- hsa-mir-3651
- hsa-mir-3662
- hsa-mir-3680-1
- hsa-mir-4461
- hsa-mir-4470
- hsa-mir-4485
- hsa-mir-4503
- hsa-mir-4519
- hsa-mir-4639
- hsa-mir-4644
- hsa-mir-4707
- hsa-mir-4727
- hsa-mir-4744
- hsa-mir-4765
- hsa-mir-4771-2
- hsa-mir-4774
- hsa-mir-4782
- hsa-mir-4804
- hsa-mir-499a
- hsa-mir-5000
- hsa-mir-5001
- hsa-mir-5009
- hsa-mir-5047
- hsa-mir-5089
- hsa-mir-5094
- hsa-mir-548ar
- hsa-mir-578
- hsa-mir-579
- hsa-mir-588
- hsa-mir-591
- hsa-mir-6070
- hsa-mir-6125
- hsa-mir-624
- hsa-mir-636
- hsa-mir-640
- hsa-mir-6512
- hsa-mir-6516
- hsa-mir-664a
- hsa-mir-6733
- hsa-mir-6741
- hsa-mir-6759
- hsa-mir-6776
- hsa-mir-6812
- hsa-mir-6851
- hsa-mir-6859-3
- hsa-mir-6862-1
- hsa-mir-6862-2
- hsa-mir-6873
- hsa-mir-7111
- hsa-mir-762
- hsa-mir-877
